catecholamine metabolic process
Homo sapiens, Harmonizome dataset GO Biological Process Annotations 2025

The chemical reactions and pathways involving any of a group of physiologically important biogenic amines that possess a catechol (3,4-dihydroxyphenyl) nucleus and are derivatives of 3,4-dihydroxyphenylethylamine. (Gene Ontology, GO_0006584)

Link: http://amigo.geneontology.org/amigo/term/GO:0006584
Set type: biological process
Association: gene-biological process associations from curated gene annotations
Measurement: association by literature curation

Genes (13):
ATP7A, COMT, DDC, DRD1, DRD2, DRD3, PAH, PEMT, PRKN, RNF180, SNCAIP, SULT1A3, TOMT
